embryonic liver development
Mus musculus, Gene Ontology annotations

The process occurring during the embryonic phase whose specific outcome is the progression of the liver over time, from its formation to the mature structure.

Identifier: GO:1990402
Parent terms: is a embryonic organ development
Aspect: biological process
Evidence codes: IMP mutant phenotype

Genes annotated directly (2):
- Ccdc134 (coiled-coil domain containing 134): acts upstream of or within, IMP (occurs in liver) PMID:29115376
- Tgfb1 (transforming growth factor, beta 1): involved in, IMP PMID:7600998
